GO term: response to auditory stimulus
Species: Danio rerio
Database: Gene Ontology annotations
Description: Any process that results in a change in state or activity of a cell or an organism (in terms of movement, secretion, enzyme production, gene expression, etc.) as a result of an auditory stimulus.
Identifier: GO:0010996
Synonyms: response to sound; response to sound stimulus
Parent terms: is a response to mechanical stimulus
Child terms with annotated genes: auditory behavior (4)
Aspect: biological process
Evidence codes: IBA biological aspect of ancestor; IGI genetic interaction; IMP mutant phenotype

Genes annotated directly (7):
- usp48 (ubiquitin specific peptidase 48): acts upstream of or within, IMP PMID:34059922
- otofb (otoferlin b): acts upstream of or within, IGI with ZFIN:ZDB-MRPHLNO-150508-4, ZFIN:ZDB-MRPHLNO-150508-5 PMID:25582200
- usp53b (ubiquitin specific peptidase 53b): involved in, IBA
- myo6a (myosin VIa): acts upstream of or within, IMP PMID:35328790
- otofa (otoferlin a): involved in, IBA
- ush2a (Usher syndrome 2A (autosomal recessive, mild)): acts upstream of or within, IMP PMID:30242501
- get1 (guided entry of tail-anchored proteins factor 1): acts upstream of or within, IMP PMID:27458190

Further genes annotated to more specific terms (4):
chd7, med11, myo7aa, tomt
